Phenotype: absent conotruncal ridges
Species: Mus musculus
Database: Mouse Genome Informatics, Mammalian Phenotype annotations of single-gene genotypes
Description: absence of the pair of spiral mesenchymal swellings in the primordial ventricular outflow tract, that eventually fuse to form the conotruncal septum, dividing the subvalvular outflow tract and contributing to the membranous interventricular septum
Identifier: MP:0010586
Synonyms: absent aortico-pulmonary spiral ridges; absent bulbar ridges; absent conotruncal cushion; absent conotruncal cushions; absent endocardial ridges; absent outflow tract cushions
Parent terms: is a abnormal conotruncal ridge morphology

Genes whose perturbation gives this phenotype (3):
- Bmp10 (bone morphogenetic protein 10): Bmp10<tm1Shou>/Bmp10<tm1Shou> PMID:15073151
- Hspg2 (perlecan (heparan sulfate proteoglycan 2)): Hspg2<tm1Ref>/Hspg2<tm1Ref> PMID:12142349
- Vcan (versican): Vcan<Tg(Hoxa1)1Chm>/Vcan<Tg(Hoxa1)1Chm> PMID:9188753
